Organism: Homo sapiens
Source: Enrichr library ProteomicsDB 2020
Set type: proteins with high abundance in a cell line or tissue by mass spectrometry
Resource: https://www.proteomicsdb.org/

Genes (157):
PRAF2, CRTC1, QDPR, ILF2, SERBP1, TTC21B, S100A6, PHF12, DHPS, ENO1, TPCN1, BCL7C, POLI, HSBP1, KHDRBS1, RPS5, HPCAL1, LOXL4, DHRS3, AMOTL1, EIF5A, H1-1, H2AC21, FAAP100, RNF121,
HMGA1, TRERF1, FOXJ3, ANKRD35, LMTK2, AMACR, FRMD4A, SLC26A2, COL4A2, SLC37A4, POLD4, C1QBP, STOML2, PACSIN3, SIK2, YIF1B, CSPP1, TOMM22, BTF3, INPP5F, SLC5A3, MT2A, MAGEA4, CASZ1, PLXNA2,
SH3PXD2A, EPC1, MOCOS, SPRY4, NDEL1, LATS1, EIF4EBP1, STRA6, C5orf24, BARD1, MAPK1IP1L, NAXE, RPLP2, TBX3, ZBTB2, ALDH1A3, GNAS, CA5B, USP40, HMGA2, CADM4, GEMIN7, KSR1, LPCAT2, RGL2,
BSCL2, H1-2, TNRC6C, MPDU1, LYST, STARD13, ADAT1, WWTR1, ETHE1, UQCRFS1, ACTB, GAS7, THEM4, PYGB, BANF1, SOD3, MYL6B, BPNT2, OSBPL10, PLOD3, PSMA2, TNRC18, EVI5, MED7, RPS13,
CSPG4, NES, MELTF, CAPS, FCER1G, UBXN1, MANSC1, MATR3, SF1, ELOVL1, REST, TOMM7, DYNLL1, FBXO11, RPS15, IL13RA2, MTAP, SYNM, KDM6A, DNM3, ARHGAP39, ITGB8, SPATS2L, SENP6, PRKCSH,
ERO1B, NHSL1, SOX10, HNRNPK, PPFIBP1, GTF2IRD1, R3HDM4, ACTG1, SMAD3, BLTP3A, PHC2, NPM1, LARP6, AHDC1, HDGF, CTHRC1, PHLDB1, SNX14, COASY, MPI, FARP1, CBFA2T2, BCOR, GLS2, WNK4,
SREBF2, FMNL3, LDB1, S100A1, TUBB8, MARCKSL1, RNF5

Gene set: Melanoma A-375 BTO:0002806 5hrs 50cm 300to1650
